# P5.pap

Organism: Caenorhabditis elegans
Source: WormBase anatomy annotations

post-embryonic cell of pedigree P5.pap

Genes expressed here (32):
- lin-17 (Frizzled-4): WBPaper00002543
- pig-1 (Maternal embryonic leucine zipper kinase): uncertain, WBPaper00027680
- eps-8 (SAM domain-containing protein;SH3 domain-containing protein): WBPaper00027626
- cki-2 (Cyclin-dependent kinase inhibitor domain-containing protein): WBPaper00034720
- ect-2 (Protein ECT2): WBPaper00026774
- cdf-1 (Cation diffusion facilitator family protein 1;Zinc transporter 1): WBPaper00005255
- ddb-1 (DNA damage-binding protein 1): WBPaper00028868
- ceh-20 (Homeobox protein ceh-20): WBPaper00028766
- lin-36 (Protein lin-36): WBPaper00003632
- sel-8 (Protein lag-3): uncertain, WBPaper00004207
- pry-1 (Axin-like protein pry-1): uncertain, WBPaper00005278
- lin-25 (Protein lin-25): WBPaper00003330
- eor-2 (EOR-2): WBPaper00005344
- sur-2 (Mediator of RNA polymerase II transcription subunit 23): WBPaper00002286
- mom-2 (Protein mom-2): WBPaper00028436
- gon-4 (GON-4-like protein): uncertain, WBPaper00004450
- smp-1 (Sema domain-containing protein;Semaphorin-1A): WBPaper00025240
- eor-1 (C2H2-type domain-containing protein;Zinc finger protein): WBPaper00005344
- egl-17 (uncharacterized protein): WBPaper00003045
- dab-1 (PID domain-containing protein): WBPaper00006219
- let-765 (Protein strawberry notch homolog): WBPaper00036029
- dep-1 (Receptor-type tyrosine-protein phosphatase dep-1): WBPaper00025197
- alx-1 (Apoptosis-linked gene 2-interacting protein X 1): WBPaper00026869
- lst-5 (C2H2-type domain-containing protein): WBPaper00050572
- cwn-2 (Protein Wnt-2): WBPaper00028436
- mir-84 (ncRNA): WBPaper00025025
- egl-18 (Putative transcription factor egl-18): WBPaper00005609; WBPaper00006429
- dre-1 (F-box domain-containing protein;F-box protein dre-1): WBPaper00029151
- daf-12 (Nuclear hormone receptor HR3;Nuclear hormone receptor family member daf-12): WBPaper00004181
- sel-2 (Putative neurobeachin homolog): WBPaper00028987 | uncertain, WBPaper00005281
- vang-1 (Vang-like protein): WBPaper00032129
- plx-1 (Sema domain-containing protein): WBPaper00005257; WBPaper00025240

Identifier: WBbt:0007254
Parent terms: is a post-embryonic cell
